CORUM
Organism: Homo sapiens
Source: Enrichr
Each entry lists subunits of a protein complex or assembly.

NCAPH2, NCAPG2, NCAPD3, SMC4, SMC2 (Condensin II (human))
PDF, COG7, COG6, COG5, COG4, COG3, COG2, COG1 (Conserved oligomeric Golgi (COG) complex (human))
CCND3, CDK6, CDK4 (CyclinD3-CDK4-CDK6 complex (human))
CCND3, CDK6, CDKN1A, CDK4 (CyclinD3-CDK4-CDK6-p21 complex (human))
DAXX, AXIN1 (DAXX-AXIN complex (human))
DAXX, AXIN1, HIPK2, TP53 (DAXX-Axin-p53-HIPK2 complex (human))
DDB2, DDB1 (DDB complex (human))
PXN, CTTN, ASAP1 (DDEF1-CTTN-PXN complex (human))
DGCR8, ILF3 (DGCR8-ILF3 complex (human))
NUCLEOLIN, DGCR8 (DGCR8-NCL complex (human))
LOC731751, DHX9, XRCC5, XRCC6, HDLBP, ADAR (DHX9-ADAR-vigilin-DNA-PK-Ku antigen complex (human))
MCRS1, CCDC85B (DIPA-MCRS1 complex (human))
PARK7, SNCA (DJ-1-SNCA complex, high molecular weight complex (human))
FIS1, DNM1L (DLP1-hFIS1 complex (human))
XRCC5, XRCC6, XRCC4, MRE11, NBN, LIG4, RAD50 (DNA double-strand break end-joining complex (human))
XRCC1, LIG3 (DNA ligase III-XRCC1 complex (human))
POLB, PNKP, XRCC1, LIG3 (DNA ligase III-XRCC1-PNK-DNA-pol III multiprotein complex (human))
XRCC1, LIG4 (DNA ligase IV-XRCC1 complex (human))
XRCC4, LIG4 (DNA ligase IV-XRCC4 complex (LX complex) (human))
AHNAK, XRCC4, LIG4 (DNA ligase IV-XRCC4-AHNK complex (human))
XRCC4, PNKP, LIG4 (DNA ligase IV-XRCC4-PNK complex (human))
XRCC4, LIG4, NHEJ1 (DNA ligase IV-XRCC4-XLF complex (human))
LIG4, SMC4, SMC2 (DNA ligase IV-condensin complex (human))
POLA1, POLA2, PRIM2, PRIM1 (DNA polymerase alpha-primase complex (human))
POLB, PDXK, XRCC1, LIG3, NEIL1 (DNA repair complex NEIL1-PNK-Pol(beta)-LigIII(alpha)-XRCC1 (human))
POLB, PDXK, XRCC1, LIG3, NEIL2 (DNA repair complex NEIL2-PNK-Pol(beta)-LigIII(alpha)-XRCC1 (human))
LOC731751, XRCC5, XRCC6 (DNA-PK-Ku antigen complex (human))
LOC731751, XRCC5, XRCC6, EIF2S3, ILF2, EIF2S2, ILF3, EIF2S1 (DNA-PK-Ku-eIF2-NF90-NF45 complex (human))
EHMT2, DNMT1 (DNMT1-G9a complex (human))
PCNA, EHMT2, DNMT1 (DNMT1-G9a-PCNA complex (human))
HDAC1, KIF4B, SIN3A, DNMT3B, SMC4, SMC2, SMARCA5 (DNMT3B complex (human))
PDCL, DNAJC14 (DRIP78-PHLP complex (human))
SUPT4H1, SUPT5H (DSIF complex (DRB sensitivity-inducing factor complex) (human))
DAXX, AXIN1, TP53 (Daxx-Axin-p53 complex (human))
CASP8, FAS, CFLAR, FADD (Death induced signaling complex DISC (FAS, FADD, CASP8, CFLAR), membrane-associated, CD95L induced (human))
CASP8, CFLAR, FADD (Death induced signaling complex II (FADD, CASP8, CFLAR), cytosolic, CD95L induced (human))
CASP8, FAS, FADD (Death-inducing signaling complex DISC (type I cells associated), stimulated (human))
DDX6, DCP1A, EDC3, DCP2, EDC4 (Decapping complex (human))
DLL1 (Delta1 homodimer complex (human))
DPM2, DPM3, DPM1 (Dolichol-phosphate mannose (DPM) synthase (human))
